GO term: protein localization to bicellular tight junction
Species: Gallus gallus
Database: Gene Ontology annotations
Description: A process in which a protein is transported to, or maintained in, a location within a bicellular tight junction.
Identifier: GO:1902396
Synonyms: protein localisation in tight junction; protein localisation to tight junction; protein localization in tight junction
Parent terms: is a protein localization to cell-cell junction
Aspect: biological process
Evidence codes: IEA electronic annotation

Genes annotated directly (1):
- CDH5 (cadherin 5): involved in, IEA
